Phenotype: accumulated somatic cell corpses
Species: Caenorhabditis elegans
Database: WormBase phenotype annotations
Description: Animals exhibit an increase in the quantity of non-germ line cells that have undergone programmed cell death but have not been engulfed.
Identifier: WBPhenotype:0001181
Parent terms: is a accumulated cell corpses

Genes whose perturbation gives this phenotype (37):
- atg-4.1 (Cysteine protease atg-4.1): (allele) WBPaper00044390
- atg-3 (Ubiquitin-like-conjugating enzyme ATG3): (allele) WBPaper00044390
- unc-108 (Ras-related protein Rab-2): (allele) WBPaper00031470; (RNAi) WBPaper00031498
- epg-5 (Ectopic P granules protein 5): (allele) WBPaper00044390
- egl-38 (Paired box protein 5 homolog): (allele) WBPaper00028561
- atg-9 (Autophagy-related protein 9): (allele) WBPaper00044390
- mtm-3 (Phosphatidylinositol-3,5-bisphosphate 3-phosphatase MTMR3): (RNAi) WBPaper00035284
- atg-5 (Autophagy-related protein 5): (allele) WBPaper00044390
- rab-5 (small monomeric GTPase): (RNAi) WBPaper00031805; (RNAi) WBPaper00034674
- vps-34 (Phosphatidylinositol 3-kinase catalytic subunit type 3): (allele) WBPaper00044390
- atg-13 (Autophagy-related protein 13 homolog): (allele) WBPaper00044390
- atg-10 (Ubiquitin-like-conjugating enzyme ATG10): (allele) WBPaper00044390
- atg-18 (Autophagy-related protein 18): (allele) WBPaper00044390
- pax-2 (Paired box protein 2 homolog): (allele) WBPaper00028561
- unc-51 (Serine/threonine-protein kinase unc-51): (allele) WBPaper00044390
- T19E7.24 (ncRNA): (allele) WBPaper00044390
- epg-4 (Ectopic P granules protein 4): (allele) WBPaper00044390
- epn-1 (ENTH domain-containing protein): (RNAi) WBPaper00043929
- rab-14 (Ras-related protein Rab-14): (RNAi) WBPaper00037661
- epg-8 (MRG domain-containing protein): (allele) WBPaper00044390
- atg-4.2 (Cysteine protease atg-4.2): (allele) WBPaper00044390
- epg-3 (Ectopic P granules protein 3;Transmembrane protein 49): (allele) WBPaper00044390
- ced-5 (Dedicator of cytokinesis protein 1): (allele) WBPaper00044144
- ced-6 (Cell death protein 6): (allele) WBPaper00044144
- piki-1 (Phosphatidylinositol 3-kinase piki-1): (allele) WBPaper00044390
- epg-6 (Ectopic P granules protein 6): (allele) WBPaper00044390
- rab-7 (Ras-related protein Rab-7a): (RNAi) WBPaper00031805; (RNAi) WBPaper00034674
- src-1 (Tyrosine protein-kinase src-1): (RNAi) WBPaper00036041
- pat-3 (Integrin beta pat-3): (RNAi) WBPaper00036041
- atg-7 (Ubiquitin-like modifier-activating enzyme ATG7): (allele) WBPaper00044390
- gsk-3 (Glycogen synthase kinase-3): (RNAi) WBPaper00035874
- atg-2 (Autophagy-related protein 2): (allele) WBPaper00044390
- lgg-1 (Protein lgg-1): (allele) WBPaper00044390
- chc-1 (putative clathrin heavy chain 1): (RNAi) WBPaper00043929
- ina-1 (Integrin alpha ina-1): (RNAi) WBPaper00036041
- bec-1 (Beclin homolog): (allele) WBPaper00044390
- W03C9.5 (PTK2): (RNAi) WBPaper00031805; (RNAi) WBPaper00034674
